# PIAS3

Organism: Homo sapiens
Source: miEAA, miRTarBase mature

microRNAs (5):
hsa-miR-10a-5p hsa-miR-125b-5p hsa-miR-18a-5p hsa-miR-199a-5p hsa-miR-21-5p
